Organism: Xenopus tropicalis
Source: Gene Ontology annotations
Aspect: biological process
Evidence codes: IBA biological aspect of ancestor

Genes annotated directly (1):
- bnc1 (basonuclin zinc finger protein 1): involved in, IBA

Further genes annotated to more specific terms (8):
macroh2a1, ubtf, wdr75, utp15, macroh2a2, dhx33, LOC101734916, pwp1

GO term: regulation of transcription by RNA polymerase I
Any process that modulates the frequency, rate or extent of transcription mediated by RNA polymerase I.
Identifier: GO:0006356
Synonyms: regulation of transcription from Pol I promoter; regulation of transcription from RNA polymerase I promoter
Parent terms: is a regulation of DNA-templated transcription
Regulates: regulates transcription by RNA polymerase I
Child terms with annotated genes: negative regulation of transcription by RNA polymerase I (2); positive regulation of transcription by RNA polymerase I (6); regulation of transcription of nucleolar large rRNA by RNA polymerase I (3)
